Organism: Rattus norvegicus
Source: Alliance of Genome Resources disease annotations
Evidence codes: IAGP association of genotype and phenotype; IEA electronic annotation; IEP expression pattern

Associated genes (17):
- Alx4 (ALX homeobox 4): implicated via orthology, IEA based on ALX4 (Hsa)
- Apc (APC regulator of WNT signaling pathway): implicated via orthology, IEA based on APC (Hsa)
- Cdkn2a (cyclin-dependent kinase inhibitor 2A): implicated, IAGP PMID:20065947
- Cdkn2b (cyclin-dependent kinase inhibitor 2B): implicated, IAGP PMID:20065947
- Efemp1 (EGF-like fibulin extracellular matrix protein 1): marker via orthology, IEA based on EFEMP1 (Hsa)
- Ephx1 (epoxide hydrolase 1): implicated via orthology, IEA based on EPHX1 (Hsa)
- Esr1 (estrogen receptor 1): implicated via orthology, IEA based on ESR1 (Hsa)
- Esr2 (estrogen receptor 2): marker via orthology, IEA based on ESR2 (Hsa)
- Fosl1 (FOS like 1, AP-1 transcription factor subunit): marker via orthology, IEA based on FOSL1 (Hsa)
- Mafa (MAF bZIP transcription factor A): implicated via orthology, IEA based on MAFA (Hsa)
- Msln (mesothelin): implicated via orthology, IEA based on MSLN (Hsa) | marker, IEP PMID:18505465
- Ncam1 (neural cell adhesion molecule 1): marker via orthology, IEA based on NCAM1 (Hsa)
- Septin9 (septin 9): implicated via orthology, IEA based on SEPTIN9 (Hsa)
- Tnc (tenascin C): marker via orthology, IEA based on TNC (Hsa)
- Tp73 (tumor protein p73): implicated via orthology, IEA based on TP73 (Hsa)
- Wnt2 (Wnt family member 2): marker via orthology, IEA based on WNT2 (Hsa)
- Wnt4 (Wnt family member 4): marker via orthology, IEA based on WNT4 (Hsa)

Further genes annotated to more specific terms (131):
Gpx3, Prl2b1, Emx2, Slc2a2, Ezh2, Gpx2, Kras, Gstp1, Chka, Plcg1, Bcl10, Hpgd, Bmp4, Tnfrsf1a, Prl7a1l-ps1, Mir193b, Htra1, Prl3d4, Gstm2, Adm, Nat2, Atp7b, Mir155, Mcam, Cdkn1b,
Ada, Kdm6a, Mir224, Hnf1a, Gstm1, Csnk1e, Prl3b1, Rbp4, Fxr2, Cyp11b1, Wt1, Axin2, Anapc2, Egfr, Ttr, Cdh23, Cdkn1a, Prl2a1, Ccnd2, Nf2, Cebpd, Mutyh, Raf1, Tet2, Ptgis,
Cyp11b3, Selenos, Nat3, Selenop, Cxcl12, A2m, Fxr1, Prl7c1, Ins1, Usp8, Prl7a3, Rac1, Csnk1d, Smad4, Birc7, Acvr1b, Kit, Cyp24a1, Apc2, Smo, Cyp11b2, Msh3, Bap1, Ccnd1, Tgfb1,
Aip, Prl8a7, Ihh, Fmr1, Carm1, Mir193a, Mir200b, Csnk1a1, Prl2c1, Setd2, Rps15, Bmpr1a, Gpr101, Mlh1, Nat1, Slc7a5, Hp, Ptgs2, Prkaca, Braf, Ins2, Selenoh, Myc, Prlr, Sdha,
Mapk8, Daxx, Cux1, Men1, Npy5r, Tgfa, Cyp2e1, Fos, F5, Prl7a4, Avpr1b, Prl8a5, Sephs2, Ptch1, Ptpn11, Plag1, Jun, Grk2, Gnas, Rnf43, Txnrd3, Chrna7, Traf7, Il7r, Mir192,
Nthl1, Xrcc1, Wnt7b, Ncoa2, Btc, Prl

Disease: adenoma
A cell type benign neoplasm that is composed_of epithelial tissue in which tumor cells form glands or glandlike structures.
Identifier: DOID:657
Synonyms: acinar cell adenoma; acinic cell adenoma; adenomas; basal cell adenoma; Basal Cell Adenomas; Monomorphic Adenoma
Parent terms: is a cell type benign neoplasm; is a Glandular and Epithelial Neoplasms
Child terms with annotated genes: colorectal adenoma (25); hepatocellular adenoma (7); villous adenoma (1); colon adenoma (7); cystadenoma (1); renal adenoma (1); pituitary adenoma (30); gastrointestinal adenoma (2); pleomorphic adenoma (1); bile duct adenoma (1); lung adenoma (1); oxyphilic adenoma (1); adrenal adenoma (4); adenomatoid tumor (1); Islet Cell Adenoma (11); Adenomatous Polyps (14); Mesothelioma (32); Fibroadenoma (2); Pancreatic Adenoma (12)
